Organism: Mus musculus
Source: miEAA, NPInter mature

microRNAs (12):
- mmu-miR-181a-5p
- mmu-miR-181b-5p
- mmu-miR-181c-5p
- mmu-miR-181d-5p
- mmu-miR-214-3p
- mmu-miR-23a-3p
- mmu-miR-23b-3p
- mmu-miR-331-3p
- mmu-miR-677-5p
- mmu-miR-742-3p
- mmu-miR-767
- mmu-miR-871-5p

microRNA set: Pwwp2a
